GO term: ATP:ADP antiporter activity
Species: Drosophila melanogaster
Database: Gene Ontology annotations
Description: Catalysis of the reaction: ATP(out) + ADP(in) = ATP(in) + ADP(out).
Identifier: GO:0005471
Synonyms: adenine nucleotide translocase; ADP/ATP carrier protein; ADP/ATP translocase; ATP/ADP exchange; ATP/ADP exchanger
Parent terms: is a ATP transmembrane transporter activity; is a ADP transmembrane transporter activity; is a antiporter activity
Aspect: molecular function
Evidence codes: IBA biological aspect of ancestor; IEA electronic annotation; IMP mutant phenotype; ISS sequence or structural similarity

Genes annotated directly (2):
- Ant2 (Adenine nucleotide translocase 2): enables, IEA; ISS; IBA
- sesB (stress-sensitive B): enables, IMP PMID:14668379; IMP (occurs in mitochondrial inner membrane) PMID:16222229; IEA; ISS; 1 more
